# diphthamide deficiency syndrome 2

Organism: Homo sapiens
Source: Alliance of Genome Resources disease annotations
Evidence codes: IAGP association of genotype and phenotype

A diphthamide deficiency syndrome that has material basis in homozygous or compound heterozygous mutations in the DPH2 gene on chromosome 1p34.1.

Associated genes (1):
- DPH2 (diphthamide biosynthesis 2): implicated, IAGP

Identifier: DOID:0070478
Synonyms: DEDSSH2; developmental delay with short stature, dysmorphic facial features, and sparse hair 2
Parent terms: is a diphthamide deficiency syndrome; is a Facies
